# nucleus reforms cell division remnant early emb WBPhenotype:0001141

Organism: Caenorhabditis elegans
Source: WormEnrichr library RNAi Phenotypes WormBase 2018
Set type: genes associated with a phenotype

Genes (26):
capg-2, cdl-1, cin-4, dli-1, gpr-1, gpr-2, K08E5.1, knl-3, let-99, lig-1, lin-5, mcm-3, mcm-5, mcm-6, mix-1, npp-1, pold-1, pri-1, rfc-3, rfc-4, rpb-11, rpn-9, smc-4, spt-16, T24C4.5,
top-2
